# GTPase activator activity (GO:0005096)

Organism: Saccharomyces cerevisiae
Source: YeastEnrichr library GO Molecular Function 2018
Set type: genes annotated to a Gene Ontology molecular function

Genes (47):
AGE1 AGE2 BAG7 BEM2 BEM3 BFA1 BUB2 BUD2 CIN1 CIN2 GCS1 GIC1 GIC2 GLO3 GTS1 GYP1 GYP5 GYP6 GYP7 GYP8 IML1 IRA1 IRA2 LRG1 LST4
LST7 MDR1 MSB3 MSB4 NEL1 NUP2 RGA1 RGA2 RGD1 RGD2 RGS2 RNA1 SAC7 SEC12 SEC23 SED4 SRO7 SRO77 SST2 TIF5 YRB1 YRB2
